microRNA set: GO0031091 platelet alpha granule
Species: Homo sapiens
Database: miEAA, miRWalk GO mature

microRNAs (25):
- hsa-miR-30e-3p
- hsa-miR-30a-3p
- hsa-miR-26b-5p
- hsa-miR-29c-3p
- hsa-miR-17-5p
- hsa-miR-144-3p
- hsa-miR-15b-5p
- hsa-miR-30a-5p
- hsa-miR-155-5p
- hsa-miR-98-5p
- hsa-let-7a-5p
- hsa-let-7d-5p
- hsa-miR-29a-3p
- hsa-miR-19a-3p
- hsa-miR-409-3p
- hsa-miR-132-3p
- hsa-miR-20a-5p
- hsa-miR-18a-5p
- hsa-miR-378a-3p
- hsa-miR-25-3p
- hsa-miR-29b-3p
- hsa-miR-92a-3p
- hsa-miR-1-3p
- hsa-miR-16-5p
- hsa-let-7b-5p
